# FGFR1 (fibroblast growth factor receptor 1)

Organism: Homo sapiens
Source: KEA3, HIPPIE library
Content: binding partners from HIPPIE

Interacting proteins (182):
RAP1A, HSP90AA1, FGFR2, RUVBL2, HSPD1, TGFBR3, TNFRSF10B, FRS2, FGF3, RAB1A, TH, ATP5F1B, SH3BP2, CDK9, CDC50B, HEXIM1, CDH11, NEDD4, DNAJC13, FGF17, FGFR1, BMP4, HSPA6, VDAC1, ATG5,
GNB1, PDGFB, PTPN11, FGF7, RPS6KA3, FBXO7, CTNNB1, CLPTM1, MTCH1, HSPG2, TPCN2, PIK3R1, ZMYM2, KRAS, BNIP2, PIK3R2, FGF10, SHE, FAM8A1, RARA, TNS2, RPA1, IMMT, FGF13, RCN2,
HEPACAM2, IL27RA, PKM, ARF4, DNAJB1, CRK, CDC37, NCK1, TGFBR2, NCAM1, PHGDH, FGF2, CREBBP, FGF4, FGF12, ACTG1, CDH2, NRP1, RPN1, FGF8, NOSTRIN, MREG, NECTIN1, TMED9, TUBB4A,
CD44, MMP2, PPP2R1B, RAB15, PDP1, FGF1, EVI2A, CRKL, COPA, FGF5, OPCML, PTPN1, AKT1, FGF9, LRRN2, FRS3, YES1, RAB2B, PARD3, GRB14, ANOS1, RXRA, PDGFD, LMAN2, RAB8A,
PLCG2, KPNB1, PDGFC, VAV1, L1CAM, AFAP1, ZDHHC11, STAT3, LITAF, SHC1, FGF6, HSPA2, RAB7A, PHB1, FLRT1, GAB1, GOLGA7B, STX12, DDOST, PDK1, FGF19, PGRMC1, SLA, BAX, IFNGR1,
RAB11B, IGHG1, PLCG1, GAD1, HTR1A, PTK6, RAB5A, EPHA4, RTN3, SHB, STOML2, PDGFA, ITK, VEGFA, RAB4A, LARP7, SRC, IL20RB, TUBA4A, TNK2, HSP90AB1, FGF23, SOS1, ERBB3, ACTA1,
SLC1A1, GNAI1, DLK1, CTPS2, NCK2, TUBA1B, RAB14, SLC25A6, FDPS, FCGRT, LGALS8, S100B, RASA1, RAB9A, FLRT3, PDGFRB, SCN3B, TSPAN3, CDC20, SEC22B, VDAC2, CDH1, FGF18, CD79B, MFHAS1,
AGER, TMEM109, IL17RD, RTN1, JAK2, GRB2, KLB
